Organism: Mus musculus
Source: Mouse Genome Informatics, Mammalian Phenotype annotations of single-gene genotypes

Genes whose perturbation gives this phenotype (3):
- Nkx2-5 (NK2 homeobox 5): Nkx2-5<tm2Siz>/Nkx2-5<+> PMID:15085192; Nkx2-5<tm1Siz>/Nkx2-5<+> PMID:15085192
- Sp4 (trans-acting transcription factor 4): Sp4<tm1Krc>/Sp4<tm1Krc> PMID:11007485
- Xirp2 (xin actin-binding repeat containing 2): Xirp2<tm1Jl>/Xirp2<tm1Jl> PMID:29306897

Phenotype: abnormal Purkinje fiber morphology
any structural anomaly in the cardiac muscle fibers composing the terminal portion of the heart conduction system located in the ventricle
Identifier: MP:0004124
Synonyms: abnormal Purkinje fibre morphology
Parent terms: is a abnormal impulse conducting system morphology
